Organism: Homo sapiens
Source: Probes & Drugs

Targets (16):
- GABRA1 (gamma-aminobutyric acid type A receptor subunit alpha1): biochemical pActivity 9.7
- GABRA2 (gamma-aminobutyric acid type A receptor subunit alpha2): biochemical pActivity 9.7
- GABRA3 (gamma-aminobutyric acid type A receptor subunit alpha3): biochemical pActivity 9.7
- GABRA4 (gamma-aminobutyric acid type A receptor subunit alpha4): biochemical pActivity 9.7
- GABRA5 (gamma-aminobutyric acid type A receptor subunit alpha5): biochemical pActivity 9.7
- GABRA6 (gamma-aminobutyric acid type A receptor subunit alpha6): biochemical pActivity 5.92
- GABRB1 (gamma-aminobutyric acid type A receptor subunit beta1): biochemical pActivity 9.7
- GABRB2 (gamma-aminobutyric acid type A receptor subunit beta2): biochemical pActivity 9.7
- GABRB3 (gamma-aminobutyric acid type A receptor subunit beta3): biochemical pActivity 9.7
- GABRD (gamma-aminobutyric acid type A receptor subunit delta): biochemical pActivity 9.7
- GABRE (gamma-aminobutyric acid type A receptor subunit epsilon): biochemical pActivity 9.7
- GABRG1 (gamma-aminobutyric acid type A receptor subunit gamma1): biochemical pActivity 9.7
- GABRG2 (gamma-aminobutyric acid type A receptor subunit gamma2): biochemical pActivity 9.7
- GABRG3 (gamma-aminobutyric acid type A receptor subunit gamma3): biochemical pActivity 9.7
- GABRP (gamma-aminobutyric acid type A receptor subunit pi): biochemical pActivity 9.7
- GABRQ (gamma-aminobutyric acid type A receptor subunit theta): biochemical pActivity 9.7

Compound: ZK 91296
